# MP_GASTRIC_METAPLASIA

Organism: Mus musculus
Source: MSigDB 2026.2.Mm, Mammalian Phenotype Ontology

condition in which there is a change of one adult cell type to another adult cell type in the stomach

Members (7):
- Atp4a (ATPase, H+/K+ exchanging, gastric, alpha polypeptide)
- Neurog3 (neurogenin 3)
- Rnf43 (ring finger protein 43)
- Shh (sonic hedgehog signaling molecule)
- Thbs1 (thrombospondin 1)
- Trp63 (transformation related protein 63)
- Vsig10l (V-set and immunoglobulin domain containing 10 like)

Exact source: MP:0005213
